# SALL3 (spalt like transcription factor 3)

Organism: Homo sapiens
Source: ChEA3 tissue library, adipose
Content: genes co-expressed with the factor in samples of this tissue

Co-expressed genes (300):
RP11-81M19.1, SERPINB11, TP63, KRT8P4, AP000593.5, ALOXE3, CKAP2P1, RP11-747H12.4, CRYBG2, IGBP1P5, GSTA5, NPM1P50, LCE1E, GRHL3, BARX2, ABCA12, HMGB3P27, ALOX12B, HNRNPA1P51, RP11-397E7.2, KRT4, RP11-342M1.6, DSC1, FNDC9, KRT78,
KRT15, SULT1D1P, OPALIN, RP11-109P14.2, KRT6B, KRT17P3, KRT13, KRT75, UCMA, KRT17P2, LIPK, KRT8P40, APOBEC2, LCE4A, CTD-2643K12.1, CSRP3, LCE1B, AC006026.9, RP1-52J10.9, LCE1C, LCE1F, SOX1, KRT32, LCE1D, KRT8P13,
RP1-43O17.1, CACYBPP2, KRT74, KRT17P1, KLK13, LCE2D, LCE5A, LCE1A, ACTG1P12, SERPINB12, KRT76, LCE2B, SERPINB5, KRT8P11, ASB10, LORICRIN, SOX21, MYH4, RP11-716A19.3, CERS3, MYH8, BPIFC, MYH13, SFN, GJA6P,
RP11-190A12.7, AC010894.4, KRT73, AC087499.5, RP11-120B7.1, RP11-96J19.1, DNAJC8P1, EFL1P1, RP11-352B15.5, RP11-12M9.3, MTND3P19, RP11-142L4.2, RP11-293D9.2, XKRX, AC005077.7, CNFN, IMPDH1P4, PPIAP31, ATP2A1, PPP1R12BP1, MYH6, B3GALNT2P1, RP11-758G22.1, COX11P1, RP11-220H4.6,
RP11-959F10.5, CYP2A7, RP11-697E2.7, DHRS7C, KRT8P20, KRT2, IGFBP1, SPAG6, CAPNS2, OTOP3, RP11-555H23.1, PPP1R3A, RCC2P4, MYL3, UNC79, RP11-361M4.1, RP11-744H18.1, MYH7, TNNC2, RP11-215G15.4, RP11-37J13.1, ITGB1BP2, KRT27, PSAT1P2, ARL4AP1,
AK4P6, HSPE1P6, FGF19, RP6-99M1.1, HMGB3P13, AC078899.3, KRT19, TUBBP8, PRMT1P1, RP11-561N12.1, TNNI3, ACTG1P10, RP11-3M1.3, RP1-144F13.4, MYH1, FARSBP1, KRT8P48, ACTA1, GAPDHP41, RP11-35N6.6, NIPAL4, WIF1, RAD17P1, VSIG8, CHCHD3P3,
DPP3P1, RP11-557F20.2, RPL31P35, CTXN3, TNNI2, NTMT2, NECTIN4, MYL7, FDPSP1, GAS2L1P2, CTD-2544L4.1, RP11-12M9.4, LMOD2, VDAC1P3, TNPO1P1, ZFYVE9P2, RPL17P37, SERPINB10, CH17-125A10.1, CHCHD3P1, SOX14, RP11-696N14.3, RP11-322A17.1, AC073135.3, AMPD1,
POLD2P1, RP3-352A20.1, NF1P3, RP11-467N20.7, SOX2, RPS7P11, KRT89P, RP4-654C18.1, CKM, PAX9, GAPDHP44, AC007969.5, FABP3P2, OR7E83P, NKPD1, OR5M3, RP11-274J2.1, RPL23AP48, HKDC1, ACOD1, RP11-542E6.3, CTD-2561J22.1, POF1B, KRT5, CTB-23I7.2,
ZEB2P1, RP1-261D10.1, AC009474.1, BUB1B-PAK6, RP11-411B10.5, IL6, DNAJC19P9, OR10A4, DPP3P2, AP000619.6, RP11-12P19.2, COXFA4L3, OR51C4P, LIF, CYCSP1, BRIX1P1, SDR9C7, SYT10, VSTM2B, NR2E1, DSG1, TIMM8BP2, SDHDP2, RP13-313G19.2, ACTN3,
GPR87, PRR13P4, THUMPD3P1, NPM1P37, MMP10, MYH2, RP11-325E14.2, AC000077.2, GAPDHP65, RP4-595K12.2, KCNMB2, IPPKP1, RP11-718B12.1, RPS4XP20, ALDOAP1, BMI1P1, NKAIN1, IL1B, KIF18BP1, NMD3P1, VDAC1P2, RP11-267D19.2, PCGF7P, CSF2, GK2,
DMRTC2, PTGS2, NDUFB9P2, GOT2P3, PSMC1P13, PPIAP11, GAPDHP63, RP5-1053E7.3, RP1-249H1.3, CYCSP38, RP11-516A11.1, RP1-101G11.2, AC105402.3, RPL15P1, AP000620.1, RP11-92K2.2, FOXN3P1, RP11-672L10.5, CASQ1, TUBBP5, DRC7, IL11, IDE, CLK2P1, SPANXN4,
CTC-756D1.1, KRT18P33, ELF5, CTD-2302E22.5, CPN1, MTCO1P24, EIF2S3B, CTAGE12P, UBE2D3P2, ALDOAP2, IGBP1P3, COPS5P1, AC011242.5, GMFBP1, RAB1C, USP17L12, MT3, API5P1, RP11-524L6.2, DNAJB1P1, DNAH3, GAPDHP51, RP3-507I15.1, EHF, RP3-407E4.4
